# CDKL5

Organism: Homo sapiens
Source: Harmonizome dataset Pathway Commons Protein-Protein Interactions
Set type: interacting protein
Association: protein-protein associations from low-throughput or high-throughput protein-protein interaction data
Measurement: association by data aggregation

cyclin-dependent kinase-like 5. This gene is a member of Ser/Thr protein kinase family and encodes a phosphorylated protein with protein kinase activity. Mutations in this gene have been associated with X-linked infantile spasm syndrome (ISSX), also known as X-linked West syndrome, and Rett syndrome (RTT). Alternate transcriptional splice variants have been characterized. [provided by RefSeq, Jul 2008] (NCBI Entrez Gene Database, 6792)

Genes (8):
GRB2 SKIC2 ABL1 LRRC4C FYN PRKG2 MGMT MECP2

Link: http://www.ncbi.nlm.nih.gov/gene/6792
